Relations of Homo sapiens SLC10A6 in MSigDB transcription factor motif sets, through Pathway Commons

SLC10A6 has its expression controlled by CEBPG; CUX1; LEF1; MYOD1; NF1; TCF3; TP53; VSX1; ZHX2; ZNF384.